Organism: Homo sapiens
Source: ChEA3 tissue library, muscle
Content: genes co-expressed with the factor in samples of this tissue

Co-expressed genes (300):
ZNF280D ZFP14 ABCC9 ZNF556 ZNF527 ZNF546 GABPB2 RP11-9J18.1 ZNF506 ICE2 DPH6 KANSL1L ZNF264 ZNF283 ZNF383 SHPRH RPS6KA5 TCF23 XIAP ZNF426 GPALPP1 ABRAXAS1 ZNF385D DLEU1 ZNF844
SCAI ZNF674 ZNF559 SLC35E3 RNF125 PCDHGA6 ZNF44 ZNF562 ZNF347 SLC60A2 AGO3 ICA1L ZBTB25 MYO9A CTD-2026D20.3 ZNF793 LRRC57 LINS1 MIGA1 BCLAF3 ZNF791 SLC25A16 ZBTB37 ZNF891 MTO1
LRIG2 ZNF431 ANGEL2 HOOK3 PXMP4 ZNF234 ZNF585A PEX26 ZNF780A N4BP2L2 SRGAP3 METTL2B ZC3H12D CARF CCDC144BP MLANA NOL9 IHO1 TYW5 RP11-1023L17.1 HYKK RP11-386I23.1 MTPAP ZNF445 C5AR2
ZNF605 USP8 TPRXL BAZ2B RP1-76C18.1 ZNF268 WDR7 MAPKAPK5 TOGARAM1 P2RX5-TAX1BP3 GTPBP10 ZNF717 EPC1 CCDC171 TMEM182 ZNF829 KCNB1 ZNF37A ZNF585B ZNF441 RP11-124L9.1 ZNF528 ZNF429 RP11-111M22.2 RP11-307A17.2
QTMAN VPS13B ZNF774 CEP85L THAP6 SCAPER ZNF26 RP11-124L9.2 SNX29P2 ZNF573 ZNF470 ZNF493 CEACAM22P ADAMTSL3 GOLGA8R ZNF225 ZNF790 ZNF430 MBD5 AL354822.1 ZNF382 ZNF250 PUS10 FMO5 ZNF529
ZNF557 FERRY3 KIN MCM9 SLC14A2 INPP5B METTL8 PIAS2 ZNF736 ZNF440 SNX13 CCDC66 AC000367.1 ANKAR CCL22 CASP10 ZNF549 SSTR2 TMEM236 RP11-15J10.8 AP3B2 AKR1B15 PDE6A TAF8 TRDMT1
GRM6 RGR IKZF3 PCDHGA8 FBXL20 GFI1B PIK3C3 TMEM116 AC110926.4 SANBR USP37 HINFP SMAD2 TMEM192 MDM4 RP11-58E21.1 HCAR1 AKAP9 PLEKHD1 ALG11 ZNF101 NCMAP OR7D2 UBXN2A ANKLE1
KRABD5 ZNF667 RPAP2 ZNF639 ZNF713 CTD-2554C21.2 ALPK1 ZNF780B ATP9B EML6 ERVW-1 RP11-551L14.4 BRWD1 MCF2L2 CATSPERG AFG2A SLC38A6 ZNF7 RBM28 ZNF660 RP11-226E21.4 FAM221A NEDD4 PTH2R VTI1A
NOPCHAP1 EFCAB3 SLC27A5 CATSPER2 MPLKIP RP11-455G16.1 ZFP30 CA5A TMC2 TMEM106B YWHAQP5 ZNF766 MGA TRPM3 TPH2 PDE12 GK5 GPATCH2L AC008072.1 PAAF1 CCDC30 MYO15A RP11-454F8.2 ZNF570 SPEF2
LAIR1 C12orf76 ZNF70 ZNF814 KIAA0825 THADA POU5F2 ZNF471 ZBTB8A OLA1P3 DNM3 BCL2L14 KIR3DX1 FGD5P1 DGKG ZNF583 CLN5 C2orf81 RFTN2 LRRTM4 ZNF555 RP11-1016B18.1 TIGD1 FAM228B PRDM5
NWD1 C15orf40 SLC52A1 ANKRD36B HYCC2 SIDT1 ZNF483 ARL17B C4BPB CPLANE1 ZNF490 CYP3A5 PPP5D1P CEP350 FGGY SLFN12L TEX9 RP11-169L17.3 RDH16 ZNF662 BCAS3 CMSS1 ZRANB3 MTHFD2L RALGAPA1
AK9 CCDC125 CENPC VPS13C GPLD1 HELB FRK CYB5R5 NFX1 SPN ZNF765 FAM47E FAM120C AL023806.1 SFT2D2 DNAI4 HAP1 PLPP2 RP11-568K15.1 TSPAN10 VPS8 RASEF APOL4 USF3 INO80C

Transcription factor: ZNF568 (zinc finger protein 568)
